Organism: Mus musculus
Source: MSigDB 2026.2.Mm, Mammalian Phenotype Ontology

Members (103):
Ttc7 Urah Cblif Ncor2 Gp1ba Mxra7 Bub1b Ranbp10 Dido1 Zfpm1 Pip5k1c Vhl Mafg Ano6 Bcl2l1 Rnase2a Unc93b1 Fut7 Was Rabggta Cbfb Pstpip2 Rasa3 Abcg5 Gata1
Adora3 Myh9 Kras Sh2b3 Med1 Ikbkg Sirpa Sos1 Mpl Vasp Tpm4 Slc4a4 Flt3 Jak1 Rgs18 Pik3c2a Asxl1 Nfe2 Smap1 Mvk Zfp385a Npm1 Rbm38 Gt(ROSA)26Sor Agbl4
Cdk6 Kit Inca1 Spred2 Ifng Myb Ly6a Dhfr Tcirg1 Osmr Tuba4a Plek2 Arhgap21 Foxp3 Mpig6b Fubp1 Ociad1 Crbn Il2rg S1pr4 Samd9l Mmp9 Tcim Stim1 Ten1
Dcc Crebbp Son Jak2 Meis1 Rb1 Il6st Angptl7 Bmal1 Lrfn2 Wdr1 Runx1 Fli1 Hprt1 Esr2 Gfi1b Chd2 Pros1 Ang Fanci Thpo Nbeal2 Ercc1 Pdia6 Bloc1s2
Zfand2b Irf8 Ep300

Set: MP_ABNORMAL_BONE_MARROW_HEMATOPOIETIC_CELL_MORPHOLOGY
any structural anomaly of hematopoietic cells that are resident in the bone marrow, including hematopoietic stem cells (lymphoid stem cells and myeloid stem cells) and the precursor cells for thrombocytes, erythrocytes, basophils, neutrophils, eosinophils, monocytes and lymphocytes
Exact source: MP:0013660
